PTK2 (protein tyrosine kinase 2)
Homo sapiens, KEA3, STRING library

Content: functional partners from STRING

Associated proteins (1528):
A1BG-AS1, ABCA1, ABCB1, ABCG2, ABHD3, ABI1, ABI2, ABL1, ABL2, ABLIM1, ABLIM2, ABLIM3, ABO, ACAN, ACE, ACP1, ACP5, ACTA1, ACTA2, ACTB, ACTC1, ACTG1, ACTG2, ACTL6A, ACTL6B,
ACTN1, ACTN2, ACTN3, ACTN4, ACTR2, ACTR3, ACTR3B, ACTR3C, ACVR1, ACVR1B, ACVR2A, ACVR2B, ACVRL1, ADAM10, ADAM12, ADAM15, ADAM17, ADAM23, ADGB, ADIPOQ, ADM, ADORA2B, ADRB2, AEBP1, AFDN,
AFP, AGBL3, AGO2, AGO3, AGRN, AGT, AGTR1, AGTR2, AJUBA, AKAP12, AKAP17A, AKT1, AKT1S1, AKT2, AKT3, ALB, ALDH1A1, ALK, ALOX12, AMOT, AMOTL1, AMPH, ANGPT1, ANGPT2, ANGPTL1,
ANGPTL4, ANKH, ANKHD1, ANKRD17, ANKS1A, ANKS1B, ANLN, ANXA2, ANXA5, ANXA8, ANXA8L1, AOX1, APAF1, APBB1IP, APC, APOB, APP, APPL1, APTX, AQP1, AR, ARAF, AREG, ARF1, ARF3,
ARF6, ARFGAP1, ARFGAP3, ARHGAP1, ARHGAP10, ARHGAP15, ARHGAP21, ARHGAP24, ARHGAP26, ARHGAP30, ARHGAP31, ARHGAP32, ARHGAP33, ARHGAP35, ARHGAP42, ARHGAP5, ARHGDIA, ARHGEF1, ARHGEF11, ARHGEF12, ARHGEF2, ARHGEF25, ARHGEF28, ARHGEF40, ARHGEF5,
ARHGEF6, ARHGEF7, ARL6IP5, ARPC1A, ARPC2, ARPC4, ARRB1, ARTN, ASAP1, ASAP2, ASAP3, ASPSCR1, ATG101, ATG12, ATG13, ATG14, ATG3, ATG5, ATG7, ATM, ATR, ATRAID, AURKA, AXIN1, AXL,
B2M, B3GAT1, BAIAP2, BAK1, BARD1, BAX, BCAR1, BCAR3, BCL2, BCL2A1, BCL2L1, BCL2L11, BCL2L2, BDNF, BECN1, BGLAP, BGN, BHLHE22, BIN1, BIRC2, BLK, BLNK, BMI1, BMP1, BMP2,
BMP4, BMP7, BMPR1A, BMX, BOK, BRAF, BRCA1, BRCA2, BRD1, BRK1, BRS3, BSG, BTK, BUB1, C14orf180, C1QBP, C1RL, C4BPA, CA9, CABLES1, CABLES2, CACNA1C, CALD1, CALR, CALU,
CAMK2A, CAMK2B, CAMK2D, CAMK2G, CANX, CAPN1, CAPN10, CAPN11, CAPN12, CAPN13, CAPN14, CAPN15, CAPN2, CAPN3, CAPN5, CAPN6, CAPN7, CAPN8, CAPN9, CAPNS1, CASK, CASP3, CASP6, CASP7, CASP8,
CASP9, CASS4, CAST, CAT, CAV1, CAV2, CAV3, CBL, CCDC102A, CCK, CCKBR, CCL2, CCL5, CCM2, CCM2L, CCN1, CCN2, CCN3, CCN6, CCNA1, CCNA2, CCNB1, CCNB2, CCND1, CCND2,
CCND3, CCNE1, CCR2, CCR5, CD151, CD19, CD2, CD24, CD274, CD28, CD34, CD36, CD3E, CD4, CD44, CD47, CD63, CD68, CD79B, CD81, CD82, CD8A, CD9, CDC14A, CDC42,
CDC42BPA, CDC42BPB, CDC42EP4, CDCP1, CDH1, CDH11, CDH17, CDH2, CDH3, CDH5, CDK2, CDK4, CDK5, CDK5R1, CDKN1A, CDKN1B, CDKN2A, CEACAM6, CENPC, CFD, CFI, CFL1, CFLAR, CFTR, CGNL1,
CHAD, CHL1, CHRM1, CHRNA1, CHRNB1, CHRNG, CHUK, CIB1, CISH, CLEC4D, CLIP1, CLK4, CLTC, CNN3, CNR1, CNTN1, CNTN2, CNTN3, COL18A1, COL1A1, COL1A2, COL2A1, COL3A1, COL4A1, COL4A2,
COL4A3, COL4A4, COL4A5, COL4A6, COL5A1, COL6A1, COL6A2, COL6A3, COL6A5, COL6A6, COL9A1, COL9A2, COL9A3, COMP, CPNE8, CREB1, CRIP2, CRK, CRKL, CSF1, CSF1R, CSF2, CSF3, CSK, CSPG4,
CSRP1, CSRP2, CTLA4, CTNNA1, CTNNB1, CTNND1, CTRL, CTSB, CTSD, CTSG, CTSK, CTSL, CTTN, CXCL1, CXCL12, CXCL8, CXCR1, CXCR2, CXCR4, CYBB, CYCS, CYFIP1, CYFIP2, CYP11B2, CYTH1,
DAB2, DAG1, DAXX, DBN1, DCAF1, DCBLD2, DCC, DCN, DCX, DDR1, DDX41, DDX53, DECR1, DEF6, DHFR, DIAPH1, DIAPH3, DICER1, DKK1, DLC1, DLG1, DLG4, DLGAP1, DLGAP3, DLL4,
DMD, DNAJB7, DNAJC6, DNM1, DNM1L, DNM2, DNM3, DNTT, DOCK1, DOCK5, DOK1, DOK4, DOLPP1, DRD1, DRD2, DRD3, DRD4, DRD5, DROSHA, DRP2, DSCAM, DSG2, DSP, DST, DSTN,
DUSP1, DUSP3, DVL1, DYNLT2, DYTN, E2F3, EDIL3, EDN1, EEA1, EFNA1, EFNA2, EFNA3, EFNA4, EFNA5, EFNB1, EFNB2, EFNB3, EFS, EGF, EGFR, EGR1, EHBP1, EIF2AK3, EIF2B4, EIF4E,
EIF4EBP1, ELANE, ELMO1, ELMO2, ELN, EMP2, EMSY, ENAH, ENG, EP300, EPB41, EPB41L1, EPB41L2, EPB41L3, EPB41L4B, EPB41L5, EPCAM, EPHA1, EPHA10, EPHA2, EPHA3, EPHA4, EPHA5, EPHA6, EPHA7,
EPHA8, EPHB1, EPHB2, EPHB3, EPHB4, EPHB6, EPOR, EPS15, EPS8, ERBB2, ERBB3, ERBB4, EREG, ERN1, ERVW-1, ESR1, ETS1, ETS2, ETV4, EZH2, EZR, F11R, F2, F2R, F3,
FADD, FAM120A, FARP1, FARP2, FAS, FASLG, FAT1, FBLIM1, FBN2, FBXW7, FCER1A, FCER1G, FER, FERMT1, FERMT2, FERMT3, FES, FGA, FGB, FGD1, FGF1, FGF13, FGF2, FGF7, FGFR1,
FGFR2, FGFR3, FGFR4, FGG, FGR, FHL2, FKBP4, FKBP5, FKTN, FLNA, FLNB, FLNC, FLOT1, FLOT2, FLT1, FLT3, FLT3LG, FLT4, FMN1, FN1, FNDC1, FOS, FOSB, FOSL1, FOXF1,
FOXK1, FOXM1, FOXO1, FOXO3, FOXP3, FPGS, FRK, FRMD1, FRMD3, FRMD5, FRMD6, FRMD7, FRMD8, FRS2, FSCN1, FURIN, FUT3, FYB1, FYN, GAB1, GAB2, GABBR1, GABBR2, GABPA, GABRR3,
GAK, GAPDH, GAS2L1, GAS6, GAST, GATA1, GATA2, GATA3, GATA4, GATA5, GATA6, GDNF, GFRA1, GIPC1, GIT1, GIT2, GJA1, GLI1, GMDS, GNAI1, GNAI2, GNAI3, GNAO1, GNAZ, GNB1,
GNG2, GP6, GPC1, GPER1, GPR15, GRAP2, GRB10, GRB14, GRB2, GRB7, GRIN1, GRIN2A, GRIN2B, GRK1, GRN, GRP, GSK3A, GSK3B, GSN, GTPBP4, GYPC, GZMB, H3-7, HAS2, HBEGF,
HCK, HDAC6, HEY1, HGF, HIF1A, HMMR, HMOX1, HNF4A, HNRNPK, HPGDS, HRAS, HSP90AA1, HSP90AB1, HSPA4, HSPA5, HSPA8, HSPB1, HSPB2, HSPB3, HSPG2, HYAL1, HYAL2, IBSP, ICAM1, ICAM2,
ID1, IFNG, IFNGR1, IGBP1, IGDCC3, IGDCC4, IGF1, IGF1R, IGF2, IGFBP2, IKBKB, IL10, IL1B, IL2, IL32, IL37, IL4, IL5, IL6, IL6R, ILK, INPPL1, INS, INSR, IQCH,
IQGAP1, IRS1, IRS2, ITGA1, ITGA10, ITGA11, ITGA2, ITGA2B, ITGA3, ITGA4, ITGA5, ITGA6, ITGA7, ITGA8, ITGA9, ITGAD, ITGAE, ITGAL, ITGAM, ITGAV, ITGAX, ITGB1, ITGB1BP1, ITGB1BP2, ITGB2,
ITGB3, ITGB4, ITGB5, ITGB6, ITGB7, ITGB8, ITGBL1, ITK, ITPKB, ITPKC, ITSN1, JAK1, JAK2, JAK3, JAKMIP1, JAKMIP2, JAKMIP3, JAM3, JUN, JUP, KANK1, KANK2, KCMF1, KCNMA1, KDR,
KHDRBS1, KIRREL1, KIT, KITLG, KLF4, KLF6, KLF8, KLHL27, KLK3, KNG1, KRAS, KRIT1, KRT14, KRT18, KRT19, KRT8, KSR1, L1CAM, LAMA1, LAMA2, LAMA3, LAMA4, LAMA5, LAMB1, LAMB2,
LAMB3, LAMB4, LAMC1, LAMC2, LAMC3, LAMP1, LASP1, LAYN, LCK, LCP2, LDB3, LEF1, LEP, LEPR, LGALS3, LGALS4, LGI3, LHX3, LIMA1, LIMCH1, LIMD1, LIMK1, LIMK2, LIMS1, LIMS2,
LIMS3, LIMS4, LMNA, LMNB1, LMO7, LOX, LOXL2, LOXL4, LPAR1, LPAR2, LPAR3, LPP, LPXN, LRP1, LRP5, LRP6, LRRFIP2, LUM, LYN, MACF1, MAD1L1, MAG, MAGI2, MAGI3, MAL,
MAL2, MAP1B, MAP1LC3B, MAP2K1, MAP2K7, MAP3K11, MAPK1, MAPK10, MAPK11, MAPK12, MAPK13, MAPK14, MAPK15, MAPK3, MAPK4, MAPK6, MAPK7, MAPK8, MAPK8IP3, MAPK9, MAPT, MARCKS, MARK1, MAST1, MAST2,
MAST3, MATK, MAU2, MBP, MCAM, MCF2, MCL1, MDFIC, MDK, MDM2, MEF2A, MEF2B, MEF2C, MEF2D, MERTK, MET, METTL13, MFAP5, MFGE8, MGAT5, MICAL1, MICAL3, MKI67, MKKS, MLC1,
MLEC, MLH1, MMP1, MMP10, MMP11, MMP12, MMP13, MMP14, MMP15, MMP16, MMP17, MMP2, MMP20, MMP27, MMP3, MMP7, MMP8, MMP9, MPDZ, MRAP, MRTFA, MRTFB, MS4A2, MSH2, MSN,
MST1R, MTCP1, MTOR, MUC1, MUC16, MUC4, MUC5AC, MUSK, MYC, MYCN, MYD88, MYH10, MYH11, MYH7B, MYH9, MYL12B, MYL2, MYL6, MYL9, MYLK, MYMK, MYO10, MYO6, MYO7A, MYO7B,
MYOC, MYOCD, MYOZ2, NANOG, NCAM1, NCDN, NCF1, NCF2, NCK1, NCK2, NCKAP1, NCKAP1L, NCKIPSD, NCOA3, NEB, NEBL, NECTIN1, NECTIN3, NEDD4, NEDD8, NEDD9, NEFH, NEK2, NELL1, NEO1,
NES, NF1, NF2, NFASC, NFATC1, NFATC2, NFKB1, NFKB2, NGEF, NGF, NHERF1, NHERF2, NID1, NISCH, NMB, NOLC1, NOP53, NOS3, NOTCH1, NOTCH3, NOX1, NOX4, NPHP4, NPHS1, NPM1,
NPPB, NPS, NRAP, NRAS, NRCAM, NRG1, NRP1, NRP2, NRROS, NRTN, NTN1, NTN4, NTRK1, NTRK2, NTRK3, NUAK1, NUCLEOLIN, OCLN, OMA1, OPHN1, OR5M11, OTUD6B, P2RX7, PAG1, PAK1,
PAK2, PAK3, PAK4, PAK5, PALLD, PALS1, PARP1, PARVA, PARVB, PARVG, PAX3, PBK, PCDH11X, PCDHA9, PCSK9, PDCD10, PDCD6IP, PDE10A, PDE4A, PDE4B, PDE4C, PDE4D, PDE5A, PDGFA, PDGFB,
PDGFRA, PDGFRB, PDHX, PDLIM1, PDLIM2, PDLIM3, PDLIM4, PDLIM5, PDLIM7, PEAK1, PECAM1, PEPD, PFN1, PFN2, PGF, PGK1, PGR, PGS1, PHKA2, PI3, PIAS1, PIGC, PIK3C2G, PIK3C3, PIK3CA,
PIK3CB, PIK3CD, PIK3CG, PIK3R1, PIK3R2, PIK3R3, PIK3R4, PIN1, PKD1, PKDCC, PKM, PKN3, PKP2, PKP4, PLAG1, PLAGL2, PLAT, PLAU, PLAUR, PLCG1, PLCG2, PLD1, PLD2, PLD6, PLEC,
PLEK, PLEKHH1, PLG, PLP2, PLS3, PLXNA1, PLXNA2, PLXNA3, PLXNA4, PLXNB1, PLXNB2, PLXNB3, PLXNC1, PLXND1, PMP22, PODXL, POLD1, POLL, POSTN, POTEE, POTEF, POTEI, POTEJ, POU5F1, PPARG,
PPARGC1B, PPFIA1, PPP1CA, PPP1CB, PPP1R12A, PPP1R1B, PPP4R3A, PPP6C, PRAC1, PRDM10, PRDM16, PRF1, PRKACA, PRKACB, PRKACG, PRKAR1A, PRKAR1B, PRKAR2A, PRKAR2B, PRKCA, PRKCB, PRKCD, PRKCE, PRKCG, PRKCZ,
PRKD1, PRKDC, PRKG1, PRL, PRLR, PRNP, PROM1, PRRC2C, PRTG, PSMC6, PSMD5, PSPN, PSTPIP1, PTAFR, PTEN, PTF1A, PTGS2, PTH2, PTHLH, PTK2B, PTK6, PTK7, PTN, PTPA, PTPN1,
PTPN11, PTPN12, PTPN13, PTPN18, PTPN21, PTPN23, PTPN3, PTPN6, PTPRA, PTPRB, PTPRC, PTPRE, PTPRF, PTPRG, PTPRH, PTPRJ, PTPRK, PTPRS, PTPRZ1, PTRH2, PTS, PXN, RAB11A, RAB11FIP5, RAB25,
RAB5A, RAB7A, RAB7B, RAC1, RAC2, RAC3, RACK1, RAD51, RAF1, RAI14, RALA, RALGDS, RAMAC, RAP1A, RAP1B, RAP2A, RAP2B, RAP2C, RAPGEF1, RAPGEF2, RAPGEF3, RAPH1, RAPSN, RARA, RASA1,
RASGRF1, RASSF2, RB1, RB1CC1, RBBP8NL, RBSN, RCAN1, RDX, RECK, REL, RELA, RELB, RELN, REM1, REN, RET, RETN, RGS1, RHO, RHOA, RHOB, RHOBTB1, RHOBTB2, RHOC, RHOD,
RHOF, RHOG, RHOH, RHOJ, RHOQ, RHOU, RHOV, RICTOR, RIPK1, RNASE3, RNASEL, RND1, RND2, RND3, RNF14, ROBO1, ROCK1, ROCK2, ROS1, RPL5, RPS3A, RPS6, RPS6KA1, RPS6KA2, RPS6KA3,
RPS6KB1, RPTOR, RRAS, RSU1, RTCB, RTKN, RTN4, RTN4R, RUNDC3A, RUNX2, RYK, S100A4, S100A8, S1PR2, SAG, SCAP, SCRG1, SDC1, SDC2, SDC3, SDC4, SDCBP, SDCBP2, SDHC, SDK2,
SELE, SELL, SELP, SEMA3A, SEMA3B, SEMA3C, SEMA3D, SEMA3E, SEMA3F, SEMA3G, SEMA4A, SEMA4B, SEMA4C, SEMA4D, SEMA4F, SEMA4G, SEMA5A, SEMA5B, SEMA6A, SEMA6B, SEMA6C, SEMA6D, SEMA7A, SERPINA1, SERPINB2,
SERPINC1, SERPINE1, SH2D1A, SH2D1B, SH2D2A, SH3D19, SH3GL1, SH3GLB1, SH3KBP1, SH3PXD2A, SH3PXD2B, SHARPIN, SHB, SHC1, SHC2, SHC3, SHC4, SHH, SHOC2, SIRPA, SIRT1, SKAP2, SKP2, SLAMF1, SLC14A1,
SLC25A16, SLC25A39, SLC2A4RG, SLC3A2, SLC6A4, SLC9A1, SLC9A3, SLIT2, SLIT3, SLPI, SMAD1, SMAD2, SMAD3, SMAD4, SMAD5, SMAD6, SMAD7, SMC3, SMURF1, SMYD2, SNAI1, SNAI2, SNX17, SNX27, SNX31,
SOCS1, SOCS2, SOCS3, SOCS4, SOD1, SORBS1, SORBS2, SORBS3, SOS1, SOX2, SOX9, SP1, SP7, SPAM1, SPARC, SPHK1, SPP1, SPTA1, SPTAN1, SPTB, SPTBN1, SPTBN2, SPTBN4, SPTBN5, SQSTM1,
SRC, SRF, SRPK1, SRPX2, SST, STAP2, STARD13, STAT1, STAT2, STAT3, STAT4, STAT5A, STAT5B, STAT6, STMN1, STMN3, STMN4, STUB1, SUCLG2, SUCO, SUFU, SVIL, SYK, SYNPO2, SYNPO2L,
TBK1, TBX1, TCHP, TCIRG1, TDRD3, TEK, TERT, TES, TESK1, TFF1, TFPT, TFRC, TGFA, TGFB1, TGFB1I1, TGFBI, TGFBR1, TGFBR2, TGM2, THBS1, THBS2, THBS3, THBS4, THOC1, THSD1,
THSD7A, THY1, TIAM1, TIE1, TIMP1, TIMP2, TIMP3, TJP1, TJP2, TJP3, TLN1, TLN2, TLNRD1, TLR2, TLR3, TLR4, TLR5, TLR6, TM4SF5, TM9SF4, TMED5, TMPRSS4, TNC, TNF, TNFAIP2,
TNFAIP3, TNFRSF10B, TNFRSF11B, TNFRSF13C, TNFRSF1A, TNFSF10, TNFSF11, TNK1, TNK2, TNN, TNR, TNS1, TNS2, TNS3, TNS4, TNXB, TP53, TP63, TPM1, TRAF6, TRIM15, TRIM72, TRIO, TRIP6, TRMT6,
TRPS1, TSC1, TSC2, TSPAN4, TSPAN8, TUBB4A, TWIST1, TWIST2, TXK, TXN, TXNL4A, TYK2, TYR, TYRO3, UBB, UBE2E3, UBE2H, UBE2L3, UBLCP1, ULK1, UNC5A, UNC5B, UNC5C, UNC5D, USF1,
USF2, USH2A, USP14, USP7, UTRN, UVRAG, VASP, VAV1, VAV2, VAV3, VCAM1, VCAN, VCL, VEGFA, VEGFB, VEGFC, VEGFD, VIM, VTN, VWF, WAS, WASF1, WASF2, WASF3, WASL,
WDFY2, WDTC1, WFDC1, WIPF1, WIPF2, WIPF3, WNT1, WNT2, WNT3, WNT3A, WNT5A, WWOX, WWTR1, XIAP, XPO1, YAP1, YBX1, YES1, YWHAB, ZAP70, ZEB1, ZEB2, ZFYVE21, ZGLP1, ZHX2,
ZNF384, ZNF75A, ZYX
